Relations of Homo sapiens IFNE in curated interaction databases, through Pathway Commons

IFNE interacts with ACACB (BioGRID) [PMID 33961781]; ADGRV1 (IntAct/BioGRID) [PMID 28514442, 33961781]; B4GALT5 (BioGRID) [PMID 33961781]; BACE2 (IntAct/BioGRID) [PMID 28514442, 33961781]; BMP4 (BioGRID) [PMID 33961781]; CACNA2D2 (BioGRID) [PMID 33961781]; CD109 (IntAct/BioGRID) [PMID 28514442, 33961781]; FAT1 (IntAct/BioGRID) [PMID 28514442, 33961781]; FAT4 (IntAct/BioGRID) [PMID 28514442, 33961781]; FRAS1 (IntAct/BioGRID) [PMID 28514442]; GASK1A (IntAct/BioGRID) [PMID 28514442, 33961781]; HS3ST1 (BioGRID) [PMID 33961781]; LARGE2 (IntAct/BioGRID) [PMID 28514442]; LRIG1 (BioGRID) [PMID 33961781]; MAN1A1 (BioGRID) [PMID 33961781]; NAGLU (IntAct/BioGRID) [PMID 28514442]; NMU (BioGRID) [PMID 33961781]; PCDH1 (BioGRID) [PMID 33961781]; POTEE (BioGRID) [PMID 33961781]; TMEM59 (BioGRID) [PMID 33961781]; TMEM59L (BioGRID) [PMID 33961781]; TOR1B (BioGRID) [PMID 33961781]; TOR3A (BioGRID) [PMID 33961781]; TUBA1A (BioGRID) [PMID 22565157]; TUBA3C (BioGRID) [PMID 33961781].
IFNE interacts with VGF (BioGRID) [PMID 33961781].
IFNE is in a complex with IFNAR1 (IntAct) [PMID 14681455, 23046138, 23449591, 30936491]; IFNAR2 (IntAct) [PMID 14681455, 23046138, 23449591, 30936491]; JAK1 (IntAct) [PMID 14681455, 23046138, 23449591, 30936491]; TYK2 (IntAct) [PMID 14681455, 23046138, 23449591, 30936491].